Organism: Mus musculus
Source: Enrichr library KOMP2 Mouse Phenotypes 2022
Set type: genes associated with a phenotype
Resource: https://www.mousephenotype.org/

Genes (32):
Hacd1, Snx3, Msx1, Slc35d1, Gdf11, Ror2, Ptov1, Pax6, Focad, Dnmt3b, Pcgf3, Cdk20, Hesx1, Lgr5, Pfdn1, Kcnj13, Fuz, Rab34, Top2b, Esrp1, Fgf9, Ap2b1, Pcsk5, Kdelr2, Cramp1,
Rgl1, Tbc1d32, Strada, Col11a1, Nxn, Slmap, Fgfr1op2

Set: Cleft Palate (MP:0000111)
